Organism: Danio rerio
Source: Gene Ontology annotations
Aspect: biological process
Evidence codes: IBA biological aspect of ancestor; ISS sequence or structural similarity

Genes annotated directly (4):
- tyw1 (tRNA-yW synthesizing protein 1 homolog (S. cerevisiae)): involved in, IBA
- tyw2 (tRNA wybutosine-synthesizing protein 2): involved in, IBA
- tyw3 (tRNA-yW synthesizing protein 3 homolog (S. cerevisiae)): involved in, IBA
- tyw5 (tRNA-yW synthesizing protein 5): involved in, ISS; IBA

GO term: wybutosine biosynthetic process
The chemical reactions and pathways resulting in the formation of wybutosine, 3H-imidazo[1,2-alpha]purine-7-butanoic acid, 4,9-dihydro- alpha-[(methoxycarbonyl)amino]- 4,6-dimethyl-9-oxo- 3-beta-D-ribofuranosyl methyl ester, a modified nucleoside found in some tRNA molecules.
Identifier: GO:0031591
Synonyms: yW biosynthesis; yW biosynthetic process
Parent terms: is a tRNA modification; is a glycosyl compound biosynthetic process
